Rathke's pouch lumen
Mus musculus, Alliance of Genome Resources curated wild-type expression

Identifier: EMAPA:25037
Parent terms: part of Rathke's pouch
Aspect: anatomical structure

Genes expressed here (1):
- Fut4 (fucosyltransferase 4): (TS15, immunohistochemistry) PMID:15951026
